Set: ZNF93 human tf ARCHS4 coexpression
Species: Homo sapiens
Database: Enrichr library ARCHS4 TFs Coexp
Set type: genes whose expression correlates most with the named gene across public RNA-seq samples
Resource: http://amp.pharm.mssm.edu/archs4

Genes (299):
AASS, ABHD12B, AC022182.2, ACAT2, ACOXL, ADH5, AEBP2, AK4, ALKBH1, AMFR, ANKRD10, ANKRD18CP, ANP32E, APELA, ASTE1, BAG4, BARD1, BCAT1, BEND3, BNIP3P17, BOLL, BRCA2, C12orf71, C13orf42, C18orf54,
C3orf49, C6orf62, C8orf33, CA14, CALM2, CBX5, CCDC121, CCDC138, CCNC, CCR6, CCT8, CDC123, CDCA7L, CENPCP1, CENPK, CENPU, CGAS, CHD7, CHEK1, CHEK2, CNBP, CNMD, CNOT9, COA1, CPSF3,
CRIPTO, CRIPTO3, CSE1L, CSTF3, CTC-359D24.3, CXADR, DCAF13, DCLRE1C, DCP2, DCUN1D1, DEPDC1B, DERL2, DHX36, DNMT3A, DNTTIP2, DPPA4, DPYSL2, EARS2, EEF1E1, EIF4A2P3, EIF4E, ELOVL6, ESCO1, ESCO2, EXOSC8,
FAM111B, FANCL, FERRY3, FKBP3, GEMIN2, GINS1, GINS2, GLB1L3, GLYATL1P1, GMNN, GPR155, GULP1, H2AZ1, HAT1, HAUS1, HAUS6, HCG4B, HDAC2, HELLS, HHLA1, HJURP, HLA-DPB2, HMGB1, HNRNPA1P53, IDH1,
ILF2, JADE1, JTBP1, KANSL2, KIF15, KLHL27, KLHL28, KNTC1, L1TD1, LAMTOR3, LDHAL6CP, LDHB, LGALS17A, LRP6, LSM12, MAD2L1, MAGT1, MAPK1IP1L, MARCKS, METTL17, MMS22L, MORF4L1, MRPL42, MRPL44, MRPS14,
MRS2, MSH2, MTCYBP22, MTERF3, MTF2, MTND4P32, MTO1, MTPAP, NAA15, NAE1, NANOG, NASP, NLGN4X, NPFFR2, NPM1, NR6A1, NUDT15, NUDT16L2P, NUP35, NUP54, ORC3, PAAF1, PAFAH1B2, PAICS, PAK1IP1,
PALB2, PARP4P1, PARP4P2, PCDHA10, PHC1, PIAS2, PLEKHF1, POLR1G, POLR3G, PPAT, PRDM14, PRDX3, PRIM2, PRPF39, PSAT1, PSIP1, PSMA2, PSMA3, PSMB5, PTBP2, PTGDR, RAD51AP1, RAN, RANBP17, RBBP4,
RFC4, RIMKLB, RNF168, RO60, RP11-119H12.4, RP11-240B13.2, RP11-347J14.4, RP11-355K23B.1, RP11-466G12.2, RP11-578F21.2, RP11-612J15.3, RP11-64K7.1, RP11-709A23.2, RP11-80H18.3, RPL39L, RPP30, RRP15, SALL3, SALL4, SEMA6A, SET, SIGLEC7, SINHCAF, SKA1, SKA3,
SKIL, SKP1, SLC16A1, SLC39A10, SLC7A3, SMAD5, SMC3, SMC5, SNRNP40, SNRPA1, SNRPN, SOX4, SPDYA, SRP9, SRSF10, SRSF3, SRSF6, SRSF7, SSB, ST13P6, STYX, SUMO1, SUV39H2, SYNJ2BP, TBL1XR1,
TCEAL8, TERF1, TET1, TGIF2, THRAP3, TLK1, TMEM126B, TMEM170A, TMEM209, TMEM216, TMEM218, TMEM41B, TMEM97, TMX1, TRIM59, TRIM71, TRMT61B, TRNAU1AP, TSPAN6, TTC9C, UBE2G1, UBE2N, UBE2V2, UGP2, USP39,
USP44, VASH2, VRK1, VSIG10, WBP2NL, WDHD1, WNK3, XRCC5, ZFP42, ZGRF1, ZIC2, ZNF100, ZNF121, ZNF14, ZNF140, ZNF141, ZNF169, ZNF195, ZNF211, ZNF214, ZNF215, ZNF227, ZNF252P, ZNF253, ZNF260,
ZNF268, ZNF280B, ZNF286A, ZNF426, ZNF43, ZNF486, ZNF570, ZNF625, ZNF626, ZNF649, ZNF660, ZNF677, ZNF681, ZNF714, ZNF730, ZNF732, ZNF738, ZNF780B, ZNF813, ZNF814, ZNF826P, ZNF850, ZNF90, ZWILCH
